Organism: Homo sapiens
Source: Enrichr library Rummagene signatures
Set type: gene sets mined from supplementary tables of open-access papers
Resource: https://rummagene.com/

Labelled down (1268):
AADACL3, AASS, ABAT, ABCA1, ABCA5, ABCC5, ABCG2, ABHD1, ABHD12, ABHD4, ABHD5, ABLIM3, ABR, ABTB1, ACAD8, ACAD9, ACADL, ACAT1, ACE2, ACER3, ACKR4, ACOT1, ACOT2, ACOT7, ACOX2,
ACP3, ACSBG1, ACSF2, ACSL1, ACSL3, ACSM1, ACSS2, ACSS3, ACTG2, ACVR2A, ACVR2B, ACY1, ACYP2, ADAM15, ADAMTS19, ADAT2, ADCY2, ADGB, ADGRA3, ADGRD1, ADGRG1, ADGRG6, ADGRL1, ADHFE1, ADIG,
ADIPOR2, ADORA1, ADSS1, AFF1, AGMO, AGTPBP1, AGTR1, AIF1L, AK4, AK4P3, AKAP12, AKAP13, AKAP7, AKR1C1, AKR1C2, AKR1C3, AKR1C4, ALAD, ALCAM, ALDH1A1, ALDH2, ALDH3A2, ALDH5A1, ALOXE3, AMACR,
AMIGO2, AMN1, AMOT, ANGPT4, ANK3, ANKH, ANO10, ANXA9, AOX1, AP1AR, AP4M1, APBB1, APOD, APOE, APPL2, APTX, AQP9, ARHGAP10, ARHGAP24, ARHGAP32, ARHGAP6, ARHGEF25, ARMC12, ARRDC2, ARRDC3,
ARSB, AS3MT, ASAH1, ASB11, ASCC1, ASCL2, ASH1L, ASPH, ATG13, ATG14, ATG7, ATOSA, ATP13A4, ATP13A5, ATP1A2, ATP1B1, ATP6V0A4, ATP6V1B1, ATP6V1C2, ATXN3, AXDND1, AXIN2, B3GALT2, B3GALT4, B4GALT6,
BAIAP2, BAMBI, BAZ2B, BBOX1, BCAS1, BCAT2, BCHE, BCL2L2, BCL6, BCL7A, BEND5, BEND7, BEX1, BEX2, BHLHE41, BICRAL, BMAL1, BMP4, BNIP3L, BOC, BRD3, BSCL2, BTBD19, BTBD3, BTC,
C1QTNF2, C1QTNF7, C2CD2, C4A, C4B, C4BPA, C4B_2, C6, CA5B, CA6, CACNA1D, CALB1, CALCA, CALCOCO1, CALCOCO2, CALHM4, CAMTA1, CAPN5, CARD14, CARD19, CASD1, CAT, CATSPERG, CAV1, CAVIN4,
CBS, CC2D2A, CCDC3, CCDC30, CCDC57, CCDC77, CCDC85A, CCDC9B, CCL26, CCN5, CCND3, CD300LG, CD36, CD52, CD55, CD99L2, CDH4, CDK18, CDK3, CDKL2, CDKL5, CEACAM1, CEACAM5, CEACAM6, CEACAM7,
CEP112, CEP126, CEP128, CEP290, CERS2, CERS4, CERS5, CES3, CES4A, CFAP69, CFH, CGN, CGNL1, CHD1L, CHD6, CHN2, CHODL, CHRDL1, CHRNE, CHST1, CIART, CIDEA, CIRBP, CIRSR, CITED2,
CKM, CLCN6, CLDN1, CLDN10, CLDN3, CLDN8, CLIP4, CLK1, CLMN, CLMP, CLPX, CLSTN3, CLYBL, CMTM7, CMYA5, CNN1, CNST, CNTFR, COCH, COL6A2, COLEC12, COMT, COP1, COQ8A, CPA4,
CPE, CPEB1, CPEB3, CPM, CPQ, CPVL, CR2, CRACD, CREB5, CREBRF, CREG1, CRIM1, CRISPLD1, CRNN, CROT, CRTAC1, CRYAB, CSDC2, CSF1, CSNK2A2, CSPP1, CST6, CTSF, CTTNBP2, CXCL12,
CYB561, CYB5R3, CYP11A1, CYP17A1, CYP1A1, CYP27A1, CYP2B6, CYP2U1, CYP8B1, CYSTM1, D2HGDH, DACH1, DAPL1, DAPP1, DBP, DCAF15, DDAH2, DDHD1, DECR1, DECR2, DEPP1, DES, DGAT2L6, DHRS3, DHRS7B,
DIDO1, DIPK1B, DIPK2A, DKK2, DKK3, DLX3, DLX5, DMAC2L, DNAAF4, DNAI7, DNAJA4, DNAJC12, DNASE1, DNASE1L2, DNTTIP1, DOP1B, DRC1, DSG2, DST, DTX2, DYNC1I1, DYRK1B, DZIP1L, EBF2, ECH1,
ECHDC1, ECHDC2, ECHS1, ECI2, EDN1, EEPD1, EFHD1, EFNA2, EFNA3, EFNA4, EFNA5, EFNB2, EGLN3, EHHADH, ELAC1, ELF5, ELMO1, ELMOD2, ELMOD3, ELOVL3, ELOVL4, ELOVL7, EMB, EMC9, ENDOU,
ENGASE, ENKD1, ENOX1, ENPP1, ENPP3, ENPP4, ENTREP1, EPB41L3, EPB41L4B, EPCAM, EPHB1, EPHB6, EPHX1, EPHX2, EPHX3, EPS15L1, EPS8L1, EPS8L3, ERBB2, ERBB3, ERMP1, ETFRF1, ETNPPL, ETV5, EVC2,
EXPH5, EZH1, F3, FA2H, FAABTP, FAAH, FABP9, FAH, FAHD2A, FAHD2B, FAIM, FAM13A, FAM149A, FAM167A, FAM181B, FAM222A, FAM229B, FAM234A, FAM234B, FANK1, FAR2, FASN, FAT4, FBLN7, FBP1,
FBP2, FBXL20, FBXL22, FBXL3, FBXO2, FBXO25, FBXO32, FBXO44, FCGRT, FCHO1, FDX1, FEZ1, FGF18, FGF21, FGF22, FGFBP1, FHL1, FHOD3, FIBIN, FITM1, FITM2, FKBP15, FKBP5, FMN1, FMO2,
FMO3, FMO5, FRMD3, FRMPD1, FRY, FSD1L, FST, FXYD1, FYB2, FYCO1, GABARAPL1, GABARAPL3, GABBR1, GABRP, GAL3ST1, GALNT15, GAN, GAS6, GAS7, GATA3, GATM, GCDH, GCNT1, GCNT4, GCOM1,
GDAP1, GDPD3, GFRA1, GFRA3, GGACT, GGH, GGT6, GHR, GIGYF1, GINM1, GJB1, GJB3, GJB4, GK5, GLRX5, GLT8D2, GLUL, GNAL, GNG4, GPAM, GPC4, GPD1, GPD1L, GPLD1, GPM6A,
GPNMB, GPR146, GPR155, GPR173, GPRC5D, GPRIN2, GRAMD1C, GRB14, GRB7, GSDMA, GSN, GSPT2, GSTT2, GSTT2B, GUCY1A1, HACD2, HACD3, HADH, HAL, HAND2, HAUS5, HBP1, HDAC10, HDAC11, HEATR5B,
HEPHL1, HES2, HEXA, HEY1, HID1, HIVEP1, HLF, HNMT, HOXA5, HOXA7, HOXC8, HP, HPR, HSD17B12, HSD17B13, HSD3B1, HSD3B2, HSPA1L, HSPB6, HSPB7, ICE2, ID2, ID4, IDE, IDNK,
IFFO1, IFI27, IFI27L1, IFI27L2, IFI30, IFT81, IGFBP1, IGIP, IL12RB1, IL1R2, IL20RA, IL20RB, IL34, IL38, INHBB, INO80D, IP6K2, IQANK1, IQCE, IQCK, IQGAP2, IQSEC1, IRAK1BP1, IRAK2, IRX1,
IRX4, IRX6, ISLR, ISM1, ITGA7, ITGBL1, ITIH5, ITPKB, ITPR1, ITPR2, ITPRID2, IVD, IZUMO4, JADE2, JAG2, JMJD7-PLA2G4B, JPH1, JPH4, KANK2, KANK4, KAT8, KCNK7, KCNMB1, KCNMB4, KCTD4,
KDM3B, KDSR, KHK, KIF21A, KIFC2, KIFC3, KIT, KLF11, KLF15, KLHDC3, KLHL22, KLHL24, KLHL29, KLK5, KLK8, KMT2C, KRT15, KRT18, KRT19, KRT2, KRT23, KRT25, KRT26, KRT27, KRT28,
KRT32, KRT33A, KRT35, KRT40, KRT7, KRT72, KRT73, KRT74, KRT75, KRT79, KRT8, KRT81, KRT82, KRT84, KRT85, KRT86, KRTAP1-1, KRTAP1-3, KRTAP1-4, KRTAP1-5, KRTAP11-1, KRTAP12-2, KRTAP12-3, KRTAP3-1, KRTAP3-3,
KRTAP9-2, KRTAP9-3, KRTAP9-4, KRTAP9-6, KRTAP9-7, KRTAP9-8, KRTAP9-9, LAMA2, LAMB2, LAPTM4B, LARGE2, LCN2, LDAH, LENG8, LGALS3, LGALS4, LGI1, LGR4, LHFPL5, LHX2, LIFR, LIMS2, LIN7B, LIPK, LIPM,
LIX1, LMBRD2, LMO7, LMOD1, LNPEP, LNX1, LONRF1, LONRF3, LOX, LPAR2, LPIN2, LRIG3, LRP5, LRRC17, LRRC20, LRRN2, LRRN4CL, LTBP4, LTC4S, LTF, LURAP1L, LVRN, LY6E, LY6G5B, LY6G6D,
LY75, LY75-CD302, LYSMD2, LYST, LZTS2, MAB21L4, MACROH2A2, MALT1, MAOB, MAP1B, MAP1LC3A, MAPRE3, MARVELD3, MAT1A, MATN2, MBOAT2, MBOAT7, MBP, MCCC1, MCEE, MCF2L, MCFD2, MCRIP2, MCTP1, MDFIC,
ME1, MECP2, MEOX2, MERTK, METTL27, MFAP4, MFAP5, MGLL, MGST1, MGST2, MIA, MIMS2, MINDY1, MITF, MKS1, MLF1, MLLT3, MLPH, MLYCD, MMP7, MMUT, MNMIP1, MOGAT2, MORN4, MOSPD1,
MOSPD2, MOXD1, MPIG6B, MPZ, MRGPRF, MSRA, MSRB2, MST1, MST1L, MT4, MTHFR, MTMR11, MTUS1, MUC15, MUSTN1, MYB, MYCN, MYH11, MYLIP, MYLK, MYO9A, MYOC, MYOM1, MYOZ1, MYSM1,
MYZAP, MZF1, N4BP2L1, NAA16, NAALADL2, NAB2, NAMPT, NCKAP5, NDNF, NDRG4, NECAB3, NEO1, NEUROD2, NEXN, NFAT5, NFATC1, NFE2L3, NFIA, NFIB, NFIX, NGEF, NGFR, NIBAN1, NKAPL, NKD1,
NME4, NOD2, NOP53, NOS1AP, NOVA1, NOXA1, NPNT, NPR3, NPTXR, NPY1R, NPY5R, NR1D1, NR1H3, NR3C1, NR5A2, NRGN, NTRK2, NTRK3, NUDT6, NUPR1, NUPR2, NXPE3, OCLN, ODAD4, OLFM2,
ORMDL3, OSBP, OSBPL1A, OSR1, OSR2, OTOP1, OTOR, OTULINL, OXSM, PACSIN1, PADI3, PAIP2B, PAK3, PALD1, PALM, PAQR3, PARD3B, PATZ1, PCBD1, PCBP4, PCCA, PCCB, PCDH7, PCDHAC2, PCIF1,
PCK2, PCOLCE2, PCSK4, PDCD7, PDE1A, PDE4A, PDE4DIP, PDE9A, PDGFRL, PDK2, PDK3, PDK4, PDLIM2, PDLIM4, PDZD2, PDZK1, PDZK1P1, PDZRN3, PEG3, PENK, PER1, PEX16, PEX3, PFN2, PGAP4,
PGLYRP2, PGM5, PGRMC2, PHGR1, PHTF1, PHYHD1, PHYHIP, PI16, PIERCE2, PIGL, PIGR, PIGS, PIGV, PIGZ, PIK3C2G, PIK3IP1, PIK3R1, PKIB, PLA2G2F, PLA2G4B, PLA2G6, PLA2G7, PLA2R1, PLAC9, PLBD1,
PLCB4, PLCE1, PLD3, PLEKHA6, PLEKHA7, PLEKHF1, PLIN2, PLLP, PLN, PLP1, PLPP4, PLPP6, PLSCR4, PLTP, PLXDC1, PLXDC2, PMM1, PNPLA2, POF1B, POLR2M, POLR3GL, PON3, POPDC3, POR, POSTN,
POU3F1, PPARG, PPDPF, PPM1K, PPP1R1B, PPP1R36, PPT2, PRDM8, PRELP, PRLR, PROCA1, PRODH, PROSER2, PRPF40B, PRR15L, PRSS8, PSAPL1, PSG1, PSG3, PSG4, PSG6, PSG7, PSG8, PSG9, PSPH,
PTCH1, PTDSS1, PTER, PTGIS, PTH1R, PTN, PTPRD, PTPRU, PXMP4, PYGB, QPCT, RAB11FIP2, RAB27A, RAB30, RABEP2, RADIL, RALGAPA2, RALGPS1, RAMP1, RASD1, RASEF, RASGEF1B, RASSF9, RBL2, RBM24,
RBM38, RBM47, RBPMS2, RDH16, RECK, REEP5, REM1, RET, RETREG1, RETREG2, REV3L, RFTN2, RHBDD1, RHBDD2, RHBG, RHPN2, RHPN2P1, RIC3, RIN2, RMDN3, RNASE1, RNASE4, RNASEK, RNF150, RNF157,
RNF34, ROBO2, RORA, RORC, RPS6KA5, RRAGB, RRAGD, RSBN1, RTKN, RTN3, RUSC2, RXRA, RXRG, RYR2, S100A13, S100A3, S100A7, S100A7A, S100A7P3, S1PR3, SACK1D, SALL2, SARAF, SARDH, SASH1,
SATB1, SCARB1, SCGB2A1, SCGB2A2, SCN4B, SCRN3, SCUBE2, SDR16C5, SEC14L4, SECISBP2L, SELENOP, SEMA6A, SEPTIN4, SEPTIN6, SERPINA1, SERPINA12, SERPINB10, SERPINB7, SERPING1, SESN1, SETBP1, SETMAR, SFMBT1, SFMBT2, SGK2,
SGPL1, SGPP1, SH2D4A, SH3BGR, SHISA2, SHMT1, SHROOM3, SIPA1L3, SIRT3, SLC10A5, SLC12A7, SLC15A1, SLC16A11, SLC16A14, SLC16A7, SLC19A3, SLC22A17, SLC22A5, SLC25A16, SLC25A20, SLC25A22, SLC25A33, SLC25A34, SLC25A38, SLC26A7,
SLC27A4, SLC29A1, SLC2A4, SLC30A3, SLC31A1, SLC31A2, SLC34A2, SLC35D3, SLC35F3, SLC36A2, SLC37A2, SLC39A2, SLC40A1, SLC41A2, SLC46A1, SLC46A2, SLC60A1, SLC6A1, SLC6A15, SLC6A20, SLC6A4, SLC7A8, SLC9A2, SLC9A9, SLCO2B1,
SLCO3A1, SLF1, SLITRK6, SMARCD3, SMIM19, SMIM5, SMOC1, SMPD1, SMPD3, SNX9, SOAT1, SORBS1, SORBS2, SORBS3, SOX5, SPART, SPATA7, SPEF2, SPIDR, SPINK6, SPINK7, SPINT2, SPOCK2, SPP1, SPR,
SPRY1, SPRY2, SPSB2, SPSB3, SPTLC1, SPTLC3, SRCIN1, SREBF1, SRGAP3, SRM, SSPN, ST3GAL5, ST3GAL6, ST8SIA1, STARD5, STAT5A, STRIP2, STX19, SULT1C3, SULT1C4, SULT4A1, SUN2, SUSD2, SYBU, SYNE1,
SYNE2, SYNM, SYT1, TANC1, TARS3, TATDN1, TAX1BP1, TBCEL, TCAIM, TCAP, TCEA2, TCF12, TCHHL1, TCP11L2, TCTA, TCTN2, TDO2, TELO2, TENM4, TENT5A, TESK2, TET1, TEX264, TFAP2B, TGFBR3,
TGM5, THAP7, THEM5, THNSL2, THRA, THRSP, THYN1, TIMP3, TIMP4, TIPE1, TLCD1, TLCD5, TLE2, TLN2, TLR5, TMBIM6, TMCC3, TMEM102, TMEM109, TMEM117, TMEM120B, TMEM164, TMEM200B, TMEM205, TMEM220,
TMEM229B, TMEM237, TMEM25, TMEM268, TMEM42, TMEM43, TMEM45A, TMEM60, TMEM63B, TMEM86A, TMEM97, TMTC1, TMUB2, TNRC18, TNS1, TP53I13, TPD52L1, TPP2, TPPP, TRIM2, TRIM36, TSACC, TSC22D3, TSGA10, TSKU,
TSPAN4, TSPYL4, TTC38, TTC39B, TTC7A, TTLL10, TUBA8, TUBE1, TUFT1, TXNIP, UBXN7, UCHL1, ULK1, UNC13D, UNC5B, UNC93B1, UPF3A, UPK3B, URAD, URGCP, USP2, USP20, UST, UTRN, UVRAG,
VAMP2, VEGFD, VIPR1, VIPR2, VPS13D, VPS26C, VPS37D, VPS9D1, VTCN1, WASF3, WFDC2, WFS1, WIF1, WWP2, XPC, YPEL4, ZBTB16, ZBTB38, ZC3H6, ZDHHC1, ZDHHC9, ZFP36L2, ZFP57, ZFP62, ZKSCAN8,
ZMIZ2, ZNF202, ZNF22, ZNF318, ZNF32, ZNF362, ZNF395, ZNF438, ZNF608, ZNF609, ZNF618, ZNF652, ZNF667, ZNF771, ZNF8, ZNF853, ZPBP, ZRANB1

Gene set: PMC9388621-41598 2022 17111 MOESM1 ESM.xlsx-DOWN M1-symbol
Study: PMC9388621
